MICOS complex
Arabidopsis thaliana, Gene Ontology annotations

Mitochondrial inner membrane complex involved in maintenance of crista junctions, inner membrane architecture, and formation of contact sites to the outer membrane. In Saccharomyces cerevisiae the complex has six subunits: MIC10, MIC12, MIC19, MIC26, MIC27, and MIC60.

Identifier: GO:0061617
Synonyms: Fcj1 complex; MINOS complex; mitochondrial contact site and cristae organizing system; MitOS complex
Parent terms: is a inner mitochondrial membrane protein complex
Aspect: cellular component
Evidence codes: IBA biological aspect of ancestor; IEA electronic annotation

Genes annotated directly (3):
- AT1G22520 (MICOS complex subunit Mic10-like protein (DUF543)): part of, IEA
- AT1G72170 (MICOS complex subunit, putative (DUF543)): part of, IEA
- AT4G39690 (MICOS complex subunit): part of, IBA
